Organism: Homo sapiens
Source: ChEA3 tissue library, fibroblast
Content: genes co-expressed with the factor in samples of this tissue

Co-expressed genes (300):
YBX1P3, TNPO3, PTP4A2, RP11-310N16.1, RP11-96C23.11, HNRNPA1P67, FAM209B, SYTL4, CDK5RAP1, RP3-340B19.2, LCA5L, ACTL11P, VDAC1P4, OLA1P3, LGSN, ADRA1A, LYPD5, CAMKMT, ZSCAN25, FGF13, MTATP6P27, FKBP14, CASP16P, RP11-64B16.2, RBMX2P3,
RP11-481K16.2, EIF1, USP9YP4, PDE1B, CSNK1E, AGAP12P, A4GALT, FAM78A, FAAP20, RP11-567M21.3, RPS13P2, GRHL1, TCHP, RP11-208P4.1, AC019109.1, SGTB, SPRYD7, MSI1, ADAMTSL2, FTLP6, PHOX2A, APC2, LA16C-431H6.6, KLK2, POU6F1,
ACAD8, KLHL27, GOLGA8R, NFYC, PRR13P5, TOP6BL, ZRANB3, B3GNT5, ZFP14, MYOZ3, UBAP2, LRRC37A2, CEACAM8, RIT1, PPP1R37, LRRC49, LYZ, ABCC6, AIRIM, MAGI2, LDLRAD1, C8orf48, RPL23AP57, BDH1, LCN15,
RHOXF2, RNASEH1, ZGRF1, GLCCI1, DIS3L, CA5A, VDAC3, CSPG4P12, LINC00933, PRAM1, CA13, FAM161B, FFAR2, SCRG1, VPS11, KLHL20, EMC3-AS1, HNRNPR, RP11-77H9.1, TMEM78, NNAT, BRD2, ATP1B4, GFOD3P, GATAD1,
HSPE1P10, RILPL1, TRIM16L, TVP23C, ZNF90, MRI1, LCN12, FTLP2, CRYGS, L3MBTL2, DNAI4, SMARCAL1, PIF1, FAAP24, RP11-124D2.7, NOS1, ZNF275, PUS1, DNAJB5P1, ADARB2, SLC6A20, MAP3K13, SIRT7, RP11-624J6.2, FRRS1L,
C1orf167, GALNT9, SLC2A5, GPR37L1, RP11-15G8.1, APOL6, RP11-231P20.6, ARPIN, HEATR3, C8orf58, PLA2G6, SLC26A8, SMIM14, RP11-234A1.1, AMER1, AGAP9, RP11-111H13.1, SLC35F5, CYP4B1, TUFM, CCDC171, FCF1, SLC36A3, FAM186A, TMEM266,
RP11-480I12.9, RPS11P6, TMEM145, NWD1, ATP1B3, MYO9B, CDON, BST1, ZMYND10, CLDN16, CHCHD10, RAD9A, RPL37, TMPRSS11BNL, MRPL46, RAB27A, RORB, OGG1, KIAA2013, PGA3, BCORP1, FAM228B, ELF2, ZC3H12B, SHROOM2,
CFAP119, TRABD2A, E2F2, ZNF622, ATP5MF, TECPR1, ZNF808, KCNK3, CDK11A, LYRM7, FBXO31, TSLIG3C, CHRNB4, WTIP, TVP23B, ZNF549, TARS3, ATP5F1AP2, PROSER2, MMP24OS, ZBTB3, SLC52A1, PTGES3L, RPL15P3, MTO1,
KLHL34, ATG9B, RERE, KIAA0586, HOOK3, ZNF785, ZNF687, CDH17, ZNF276, GUSB, KLK10, GAK, SLC23A3, MTND4P24, MRPS33, C3orf62, MFSD2B, FAM149A, RP11-949J7.8, RP11-475C16.1, PDAP1, IER5, METTL22, LIMD1, RP5-961K14.2,
GMCL1, IRF2, NKIRAS2, KLRD1, CFI, IQCN, DUSP28, LAMP3, CDHR4, NGRN, ZNF444, RPL23AP2, EDF1, RP11-80H18.3, FAM156A, TRADD, PRKX, GREB1, POU5F1B, GALK1, EIF2AK3, AC111200.2, PANO1, INPP5B, CTRL,
COX7C, AKT2, ZNF788P, GET4, SRSF12, RP11-809N15.3, APOBEC3G, MTCL2, LLPH, EXOC3L2, WDR62, TRPM8, PPP1R10, PEAK3, RGS11, AC074019.2, CCDC62, CD200, ST3GAL2, TRIM27, TMEM184A, ANKRD16, PTPN14, RUFY3, U2AF1,
RP11-253M7.3, SPN, TBPL1, LRCH4, SERBP1P5, PHLPP2, PRICKLE3, ATP1B1, SNUPN, SMG1, SAMD11P1, RPS6KL1, RUNDC3A, OLFM2, ANO8, RP11-346C16.2, EIF2B4, CARF, CCDC125, STK16, RNF125, SRF, SFXN2, KIN, CPAMD8

Transcription factor: JRK (Jrk helix-turn-helix protein)
